G-box iModulon
Bacillus subtilis 168, iModulonDB, dataset modulome

Regulator: G-box
Category: AA/Nucleotide Metabolism
Overlap with the known regulon: precision 100%, recall 94%
Method: independent component analysis of an RNA expression compendium
Expression variance explained: 0.57%

Member genes:
- pbuG (BSU_06370): hypoxanthin/ guanine permease [Function unknown]
- purE (BSU_06420): phosphoribosylaminoimidazole carboxylase (ATP-dependent) [Nucleotide transport and metabolism]
- purK (BSU_06430): phosphoribosylaminoimidazole carboxylase (ATP-dependent) [Nucleotide transport and metabolism]
- purB (BSU_06440): adenylsuccinate lyase [Nucleotide transport and metabolism]
- purC (BSU_06450): phosphoribosylaminoimidazole succinocarboxamide synthase [Nucleotide transport and metabolism]
- purS (BSU_06460): phosphoribosylformylglycinamidine synthase [Nucleotide transport and metabolism]
- purQ (BSU_06470): phosphoribosylformylglycinamidine synthase [Nucleotide transport and metabolism]
- purL (BSU_06480): phosphoribosylformylglycinamidine synthase [Nucleotide transport and metabolism]
- purF (BSU_06490): glutamine phosphoribosyldiphosphate amidotransferase [Nucleotide transport and metabolism]
- purM (BSU_06500): phosphoribosylaminoimidazole synthetase [Nucleotide transport and metabolism]
- purN (BSU_06510): phosphoribosylglycinamide formyltransferase [Nucleotide transport and metabolism]
- purH (BSU_06520): phosphoribosylaminoimidazole carboxamide formyltransferaseand inosine-monophosphate cyclohydrolase [Nucleotide transport and metabolism]
- purD (BSU_06530): phosphoribosylglycinamide synthetase [Nucleotide transport and metabolism]
- pbuX (BSU_22060): xanthine permease [Nucleotide transport and metabolism]
- xpt (BSU_22070): xanthine phosphoribosyltransferase [Nucleotide transport and metabolism]
